Organism: Mus musculus
Source: Enrichr library Allen Brain Atlas
Set type: genes expressed above or below the brain average in a brain structure
Resource: http://www.brain-map.org/

Up-regulated or higher (301):
Aadac, Abcb11, Abtb1, Acvr2a, Adam29, Adam7, Adamts13, Adamts16, Adcy6, Add3, Agtr1a, Aldh18a1, Aldh3b1, Aldob, Alx3, Ankrd10, Ap1s2, Apba2, Apoa1, Arhgap4, Arhgap45, Arhgap6, Arr3, Asb6, Atg4a,
Aurkb, Bambi, Bmp2, Btg4, Btn2a2, C10ORF2, C11ORF65, C1qb, C2cd2l, C2ORF82, C4ORF26, C5ORF45, Cabyr, Catsper3, Cbl, Cbr3, Cbx5, Ccdc122, Ccdc42, Ccdc59, Ccin, Cckar, Ccl24, Ccl28, Ccnb1,
Ccnb3, Ccrl2, Cd163, Cd200r1, Cd300lb, Cd38, Cd3e, Cd79b, Cdh4, Cdk20, Chek1, Chmp4c, Chsy1, Cimap1c, Cmtm4, Cmtm7, Cnfn, Cnn2, Col6a2, Commd5, Commd8, Cops8, Cort, Cpne2, Crlf2,
Csf2ra, Cspg4, Ctrl, Ahrr, Dcstamp, Dhcr7, Dmwd, Dnajc16, Dpep2, Dsg1a, E2f2, Eif4a3, Eif4enif1, Elof1, Emd, Emp3, Enam, Entpd1, Erlin1, Esr1, F8, Fanci, Fat4, Fbxo36, Fbxo8,
Fcgr2b, Ffar2, Fkbp10, Flt3l, Foxl1, Foxm1, Frrs1, Gba1, Gcgr, Gdpd3, Gja5, Gmnn, Gnat2, Gnaz, Gng7, Gngt2, Golt1b, Gp1bb, Gpc6, Gpr85, Gstcd, Gtf2h1, Hand1, Has1, Haus4,
Haus8, Hdgf, Hesx1, Hinfp, Hsf2, Iapp, Ifi35, Igsf1, Il17d, Il1b, Il2rg, Inmt, Irak1, Itgb3bp, Jpt2, Kcne4, Kcnq1, Kctd4, Kif18a, Klhl10, Klhl5, Kprp, Laptm5, Lcn2, Lgals4,
Lhx2, Lime1, Tgs1, Liph, Lmbr1l, Lmo1, Lrch4, Lrit2, Lrrc42, Lsm12, Mael, Mageb16, Magt1, Marcksl1, Matn1, Mcm5, Med1, Mep1a, Mogat2, Mov10, Mrm2, Msr1, Mthfd2, Mtmr10, Muc15,
Myo1g, Nectin1, Noxa1, Nphs2, Npy2r, Nr1i3, Nrm, Nsun3, Nuak1, Nup160, Nup43, Oma1, Opn1mw, Or2t6, Ormdl1, Otx1, Pak3, Paox, Pard6g, Pcdh18, Pcdhb14, Pcgf6, Pck1, Pde6a, Pde6h,
Pea15a, Pelo, Phf23, Pik3c2a, Pip5k1b, Plb1, Plekha1, Plin5, Plscr3, Plxnc1, Pnck, Pnlip, Pole, Popdc1, Ppat, Prf1, Prg2, Prim1, Prpf3, Prr15l, Ptger4, Pxn, Rab27a, Rad54l2, Rag1,
Ralgps2, Rbbp9, Rcl1, Reep6, Rfc3, Rnpepl1, Rps27l, Rspo3, Rspo4, S100g, Sema4d, Senp8, Septin14, Serping1, Sfswap, Sfxn1, Six1, Slamf9, Slc13a5, Slc16a14, Slc1a4, Slc22a12, SLC22A24, Slc25a22, Slc25a32,
Slc25a43, Slpi, Snx20, Son, Spaca3, Spdef, Spem1, Spink1, St3gal1, Stc1, Stc2, Sun5, Sycn, Syt17, Tap2, Tasp1, Tbx10, Tekt3, Tent4b, Tgfbr1, Thbs3, Tmc6, Tmem100, Tmem219, Tmem82,
Tmlhe, Tmprss11a, Trh, Trhr, Trim24, Trim68, Tsga10ip, Tslp, Ttk, Ubxn2a, Ugdh, Unc119, Unc5a, Unc5d, Vil1, VN1R4, Vrk2, Vwa1, Wnt1, Yeats2, Zbtb12, Zcchc8, Zfp354a, Zfyve19, Zkscan14,
ZNF14

Down-regulated or lower (300):
C4ORF17 Snrpd3 Snapin Hcn4 Rab33a Cntn3 Kcnk15 Rras2 Immt Fam110d Frmd4b Eif4e2 Zbtb40 Chst10 Ube2v2 Rnf103 Ucn Iqsec1 Iah1 Taf1 Steap2 Med21 Gk Ckb Ano10
Pygb Cntn2 Kcna1 Actl6a Acp6 Nsmaf Cpeb2 Fam20c Clic4 Edn1 Sod1 Mgat5 Mag Timm23 Adamtsl2 Pdcl3 Ctrc Phactr4 Bach2 Trp53i13 C17ORF89 Adnp Grem1 Phb1 Atp6v1h
Rasa4 Nefh Sgo2a Bcap31 Clasp2 Rufy1 Laptm4b Zcchc3 Mgam Phlpp1 Acyp2 Tle5 Gp9 Tsga10 Sec24a Pde8a Usp8 Dnmt3a Itpk1 Gcn1 Zfp354b Wbp1 Cacng7 Arhgef15 Lgi3
Aldoa Nsun6 Gga3 Zdhhc9 Acsl3 Nlrp3 Cd207 Mrpl34 Mcam Jrkl Kcp Rpl30 Ttll10 Rragc Crisp1 Kif5c Plch1 Klhdc8a Ralb Mbp Xkr5 C9ORF131 Suclg1 Fbxo33 Chml
Pgk1 Sgpl1 Nat8l Nefl Ltc4s Prkar1b Hsp90b1 Marchf11 Ptch1 Trim66 Dcaf8 Kif3c Vps72 AW554918 Chd9 Tmem74 Rps17 Maea Gpx4 Nap1l4 Ccndbp1 Ghr Sack1e Hspa8 Sgk1
Plcxd2 Dph3 Sdcbp Trmt112 ZNF23 P2rx4 Cops5 Plcl1 ZNF519 Ugcg Slc25a39 G6pdx Tppp2 Kat5 Nsfl1c Nipsnap2 Sucla2 Upf2 Klk4 Inhbb Lrrc10b Mob4 Dusp10 Veph1 Kif7
Gpr180 Pax4 Erbb3 Ankrd34b Oxsr1 Galnt13 Asb5 Zw10 Ndufa7 Etfb Iars2 Ptchd1 Fkbp4 Cc2d1b Or6f1 Cxcl3 Hacd4 Plekhg3 Tssc4 Drg1 Zmat3 Asb13 Zfp1 Ntrk1 Sbf1
Suox Cd82 Qdpr Cdh18 Rasgrp2 Tex28 Tpi1 Ddx47 Marveld3 Adipor2 Znhit2 Lin52 Fnip2 Atp5f1c Gatad1 Tufm Msh5 Mtrr Zfp667 Haus2 Tnfsf14 Pstpip1 Llgl1 Tbc1d10c Pcm1
Abat Dnm3 Thsd1 Pdcd2 Agrp Apobr Acmsd Cimap1d Snph Or51i2 Degs1 Itgb1bp1 Qtgal Aktip Ndufb5 Dbx1 Galnt6 Psme3ip1 Plxnb3 Agrn Cel Gnb3 Slc36a1 Kif13a Nr1d2
Fhod3 Slc12a2 Map2k4 Grsf1 Zranb1 Amigo1 Tubb2b Opa1 Abca7 Serinc4 TNFRSF10A Itfg2 Atg3 Plekha7 C14ORF166 Atcay Acp1 Lpcat1 Psme4 Ergic2 Prpsap1 Lims1 Asap1 CYP2F1 Chchd10
C9orf72 Pcid2 Auh Avl9 Cox5a Nhs Jakmip2 Plcb4 Igsf21 Tspan11 Dgkq Fto Map3k4 Lnpep Abca2 Cldn11 Snx32 Ephb1 Ddx1 Tmem33 Fn3k Acss2 Ndufb10 Tnfsf15 Plaat1
Kcnk7 Eno2 Ndufc1 Acat2 Depdc5 Pdzd7 Cplx1 Chat Mospd2 Mul1 Urod Nfkbib Med18 Cep164 Nfasc Hexim2 Cxxc4 Stx6 Pmm2 Cops3 Fbxl17 Cdk5rap2 Ccdc138 Oit3 Zbtb4

Gene set: Medial amygdalar nucleus, posteroventral part
